Set: Primary angiitis of the central nervous system
Species: Homo sapiens
Database: Enrichr library Rare Diseases AutoRIF Gene Lists
Set type: genes associated with a disease
Resource: https://amp.pharm.mssm.edu/geneshot/

Genes (14):
- CD68 (CD68 molecule)
- VWF (von Willebrand factor)
- MSN (moesin)
- ABRA (actin binding Rho activating protein)
- GAN (gigaxonin)
- MVD (mevalonate diphosphate decarboxylase)
- BID (BH3 interacting domain death agonist)
- APP (amyloid beta precursor protein)
- POLE (DNA polymerase epsilon, catalytic subunit)
- HP (haptoglobin)
- ASL (argininosuccinate lyase)
- KY (kyphoscoliosis peptidase)
- CRP (C-reactive protein)
- RIOX2 (ribosomal oxygenase 2)
